rno-miR-143-3p
Rattus norvegicus, miRDB v6.0

Method: targets predicted by MirTarget, scored from 50 to 100; a score above 80 is most likely real

Predicted targets, score 80 to 90 (54):
Akap6, Ap2b1, Brd2, C10h5orf47, Cachd1, Carmil1, Cbfb, Cryz, Cxcl11, Cxcl12, Dnajc19, Elmod1, Epm2aip1, Fignl1, Frk, Gemin8, Grhl2, Insig1, Itga6, Kat7, Kif3b, Mal2, Map3k7, Mapk7, Mapkapk3,
Med12l, Mogs, Necap1, Nexmif, Nol3, Nr2c2, Nubpl, Pomt1, Psme4, Ptpn13, Radx, Ralbp1, Rimoc1, Rsrc2, Rundc3b, Sack1f, Scamp4, Sdf2l1, Six4, Slc38a2, Slc7a11, Snx27, Strn3, Sv2b, Svil,
Tmem33, Trhr, Tspan13, Ttpa

Predicted targets, score 90 to 100 (27):
- Add3 (adducin 3)
- Ahcyl1 (adenosylhomocysteinase-like 1)
- Akap13 (A-kinase anchoring protein 13)
- Atp10a (ATPase phospholipid transporting 10A (putative))
- B3gnt5 (UDP-GlcNAc:betaGal beta-1,3-N-acetylglucosaminyltransferase 5)
- Cntd1 (cyclin N-terminal domain containing 1)
- Creld1 (CRELD disulfide isomerase 1)
- Eif2ak3 (eukaryotic translation initiation factor 2 alpha kinase 3)
- Far1 (fatty acyl CoA reductase 1)
- Gabarapl1 (GABA type A receptor associated protein like 1)
- Gprc5a (G protein-coupled receptor, class C, group 5, member A)
- Gxylt1 (glucoside xylosyltransferase 1)
- Igfbp5 (insulin-like growth factor binding protein 5)
- Itm2b (integral membrane protein 2B)
- Kat6a (lysine acetyltransferase 6A)
- Limk1 (LIM domain kinase 1)
- Lpar2 (lysophosphatidic acid receptor 2)
- Lyrm7 (LYR motif containing 7)
- Nuak2 (NUAK family kinase 2)
- Pc (pyruvate carboxylase)
- Rbm24 (RNA binding motif protein 24)
- Sema5a (semaphorin 5A)
- Shisa7 (shisa family member 7)
- Sidt1 (SID1 transmembrane family, member 1)
- Sit1 (signaling threshold regulating transmembrane adaptor 1)
- Tmem41b (transmembrane protein 41B)
- Trpv5 (transient receptor potential cation channel, subfamily V, member 5)

Transcript models since retired from RefSeq, score 80 or more (1):
NM_001017486
